Relations of Homo sapiens WDR18 in curated interaction databases, through Pathway Commons

WDR18 interacts with ACE2 (BioGRID) [PMID 34709727]; ACOT2 (BioGRID) [PMID 26186194]; AGO1 (IntAct) [PMID 17932509]; AHCY (IntAct) [PMID 28877994]; ANXA7 (IntAct/BioGRID) [PMID 21900206]; ATG16L1 (BioGRID) [PMID 30196744]; AURKB (BioGRID) [PMID 31586073]; B2M (IntAct) [PMID 28169297]; BICD2 (BioGRID) [PMID 28718761]; BOP1 (IntAct) [PMID 21326211]; BRD4 (BioGRID) [PMID 30554943, 32416067]; CBX1 (BioGRID) [PMID 35271311]; CCNF (BioGRID) [PMID 36114006]; CDC5L (IntAct/BioGRID) [PMID 20467437, 22939629]; CGAS (BioGRID) [PMID 30471916]; CHD8 (BioGRID) [PMID 26344197]; CIT (BioGRID) [PMID 31586073]; CLEC16A (BioGRID) [PMID 36538041]; CSNK2A2 (BioGRID) [PMID 35271311]; CSNK2B (IntAct/BioGRID) [PMID 21900206]; CTSL (BioGRID) [PMID 34709727]; CTTN (IntAct) [PMID 28877994]; CUL3 (IntAct/BioGRID) [PMID 21145461]; CUL7 (BioGRID) [PMID 24711643]; DDRGK1 (BioGRID) [PMID 32807901].
WDR18 interacts with DDX60 (IntAct/BioGRID) [PMID 30833792]; DOT1L (BioGRID) [PMID 35850772]; DRG1 (BioGRID) [PMID 35271311]; DUSP22 (BioGRID) [PMID 27432908]; ECT2 (BioGRID) [PMID 31586073]; EIF4A3 (BioGRID) [PMID 22939629]; ESR1 (IntAct/BioGRID) [PMID 21182205]; ESR2 (IntAct/BioGRID) [PMID 21182203, 29509190]; EXOSC4 (IntAct/BioGRID) [PMID 26496610]; EZH2 (BioGRID) [PMID 27634302]; FANCD2 (BioGRID) [PMID 31180492]; FBL (IntAct) [PMID 21326211]; FBXO7 (BioGRID) [PMID 27503909]; FOXQ1 (IntAct/BioGRID) [PMID 25609649]; FOXS1 (IntAct/BioGRID) [PMID 25609649]; GPRASP2 (BioGRID) [PMID 24778252]; GRHL1 (IntAct) [PMID 35013237]; H1-6 (IntAct/BioGRID) [PMID 24981860]; H1-7 (BioGRID) [PMID 33961781]; H2AX (BioGRID) [PMID 28242625]; H2AZ1 (BioGRID) [PMID 28242625]; H4C1 (BioGRID) [PMID 30804502]; H4C11 (BioGRID) [PMID 30804502]; H4C12 (BioGRID) [PMID 30804502]; H4C13 (BioGRID) [PMID 30804502].
WDR18 interacts with H4C14 (BioGRID) [PMID 30804502]; H4C15 (BioGRID) [PMID 30804502]; H4C16 (BioGRID) [PMID 30804502]; H4C2 (BioGRID) [PMID 30804502]; H4C3 (BioGRID) [PMID 30804502]; H4C4 (BioGRID) [PMID 30804502]; H4C5 (BioGRID) [PMID 30804502]; H4C6 (BioGRID) [PMID 30804502]; H4C8 (BioGRID) [PMID 30804502]; H4C9 (BioGRID) [PMID 30804502]; HNRNPC (BioGRID) [PMID 22939629]; HNRNPU (BioGRID) [PMID 22939629]; HSPA8 (BioGRID) [PMID 32687490, 33961781]; IFI16 (BioGRID) [PMID 25693804]; IK (BioGRID) [PMID 22939629]; IPO5 (BioGRID) [PMID 33961781]; ISCA1 (IntAct/BioGRID) [PMID 26186194, 28514442, 33961781]; JUN (IntAct) [PMID 25609649]; KIF2C (IntAct/BioGRID) [PMID 26496610]; L1TD1 (IntAct) [PMID 25702638]; LAS1L (BioGRID) [PMID 22190735, 22872859, 24981860, 26344197, 33961781]; LGALS9 (BioGRID) [PMID 31995728]; LMNA (BioGRID) [PMID 22939629]; LMNB1 (BioGRID) [PMID 35271311]; LRRK2 (IntAct) [PMID 31046837].
WDR18 interacts with MACROH2A1 (BioGRID) [PMID 28242625]; MDC1 (BioGRID) [PMID 22990118]; MEN1 (BioGRID) [PMID 35850772]; MKI67 (IntAct/BioGRID) [PMID 26949251]; MOK (BioGRID) [PMID 23602568]; MOV10 (BioGRID) [PMID 22658674]; MYC (BioGRID) [PMID 36424410]; NAPA (IntAct) [PMID 28877994]; NAPG (IntAct) [PMID 28877994]; NCSTN (BioGRID) [PMID 22939629]; NOA1 (IntAct/HPRD) [PMID 16169070]; NOL9 (IntAct/BioGRID) [PMID 24981860, 26186194, 26344197, 28514442, 33961781]; NPM1 (IntAct/BioGRID) [PMID 21326211, 26496610]; NPM3 (IntAct/BioGRID) [PMID 24981860, 33961781]; NUP43 (BioGRID) [PMID 37689310]; OBSL1 (BioGRID) [PMID 24711643]; PAXIP1 (BioGRID) [PMID 22990118]; PELP1 (IntAct/BioGRID) [PMID 21326211, 22190735, 22872859, 24981860, 26186194, 26344197 and 4 more]; PFDN2 (BioGRID) [PMID 33961781]; PHGDH (IntAct) [PMID 28877994]; PLEKHA7 (IntAct) [PMID 28877994]; PRKN (BioGRID) [PMID 35256949, 35509820]; PYHIN1 (BioGRID) [PMID 28077445]; RARA (BioGRID) [PMID 26496610]; RBM39 (BioGRID) [PMID 28302793].
WDR18 interacts with RFC1 (BioGRID) [PMID 22939629]; RIGI (BioGRID) [PMID 32513696]; RNF113A (BioGRID) [PMID 35819319]; RNF4 (BioGRID) [PMID 29180619]; RPL5 (BioGRID) [PMID 35271311]; RPN1 (IntAct) [PMID 28877994]; RPRD1B (IntAct) [PMID 28877994]; RPS6 (IntAct/BioGRID) [PMID 29568061]; RPSA (IntAct) [PMID 28877994]; RRBP1 (IntAct) [PMID 28877994]; RSPRY1 (IntAct) [PMID 28877994]; SAFB (IntAct) [PMID 28877994]; SAP18 (BioGRID) [PMID 22939629]; SCARB2 (IntAct/BioGRID) [PMID 30833792]; SDC4 (IntAct) [PMID 28877994]; SEC13 (IntAct) [PMID 28877994]; SEC23A (IntAct) [PMID 28877994]; SEC23B (IntAct) [PMID 28877994]; SEC24C (IntAct) [PMID 28877994]; SEH1L (IntAct) [PMID 28877994]; SEMA7A (IntAct) [PMID 28877994]; SENP3 (IntAct/BioGRID) [PMID 21326211, 22872859, 26186194, 26344197, 28514442, 33961781]; SEPHS1 (IntAct) [PMID 28877994]; SEPTIN2 (IntAct) [PMID 28877994]; SEPTIN7 (IntAct) [PMID 28877994].
WDR18 interacts with SERPINH1 (IntAct) [PMID 28877994]; SET (IntAct) [PMID 28877994]; SETD1A (IntAct) [PMID 28877994]; SF1 (IntAct) [PMID 28877994]; SF3B3 (BioGRID) [PMID 22939629]; SF3B6 (BioGRID) [PMID 22939629]; SFPQ (IntAct) [PMID 28877994]; SGF29 (IntAct) [PMID 28877994]; SGTA (IntAct) [PMID 28877994]; SH3GL1 (IntAct) [PMID 28877994]; SH3KBP1 (IntAct) [PMID 28877994]; SHKBP1 (IntAct) [PMID 28877994]; SHMT2 (BioGRID) [PMID 22658674]; SIPA1L3 (IntAct) [PMID 28877994]; SIRT7 (BioGRID) [PMID 22586326]; SLBP (IntAct) [PMID 28877994]; SLX4 (BioGRID) [PMID 37071664]; SMARCAD1 (BioGRID) [PMID 21549307]; SMN1 (IntAct/BioGRID) [PMID 21900206, 28877994]; SMN2 (IntAct/BioGRID) [PMID 21900206, 28877994]; SMTN (IntAct) [PMID 28877994]; SNIP1 (BioGRID) [PMID 30404004]; SNRNP70 (IntAct) [PMID 28877994]; SNU13 (BioGRID) [PMID 22939629]; SNW1 (IntAct/BioGRID) [PMID 20467437, 28877994].
WDR18 interacts with SNX9 (IntAct) [PMID 28877994]; SORBS1 (IntAct) [PMID 28877994]; SORBS2 (IntAct) [PMID 28877994]; SPINT1 (IntAct) [PMID 28877994]; SPTAN1 (IntAct) [PMID 28877994]; SPTBN1 (IntAct) [PMID 28877994]; SQSTM1 (IntAct) [PMID 28877994]; SRC (IntAct) [PMID 28877994]; SRP68 (BioGRID) [PMID 35271311]; SRP9 (BioGRID) [PMID 35271311]; SRRM2 (IntAct) [PMID 28877994]; SRRT (IntAct) [PMID 28877994]; SRSF1 (BioGRID) [PMID 22939629]; SSR1 (IntAct) [PMID 28877994]; STIP1 (BioGRID) [PMID 33239621]; STOML2 (IntAct) [PMID 28877994]; STON2 (IntAct) [PMID 28877994]; SUZ12 (BioGRID) [PMID 27634302]; TEX10 (IntAct/BioGRID) [PMID 21326211, 26186194, 26344197, 28514442, 33961781]; TK1 (IntAct/BioGRID) [PMID 21900206]; TMPRSS11B (BioGRID) [PMID 34709727]; TRIM28 (BioGRID) [PMID 29955894]; TRIM67 (BioGRID) [PMID 36215168]; U2AF2 (IntAct) [PMID 21326211]; USP42 (IntAct/BioGRID) [PMID 19615732].
WDR18 interacts with UTP14A (BioGRID) [PMID 22939629]; VMP1 (IntAct/BioGRID) [PMID 30833792]; VTN (BioGRID) [PMID 22939629]; ZBTB2 (BioGRID) [PMID 33301849]; ZC3H18 (BioGRID) [PMID 29298432].
WDR18 is in a complex with LAS1L (IntAct/CORUM) [PMID 14681455, 22190735, 22872859, 35355014, 36351913]; MDN1 (IntAct) [PMID 14681455, 22872859, 35355014, 36351913]; NOL9 (IntAct/CORUM) [PMID 14681455, 22190735, 22872859, 35355014, 36351913]; PELP1 (IntAct/CORUM) [PMID 14681455, 21326211, 22190735, 22872859, 35355014, 36351913]; SENP3 (IntAct/CORUM) [PMID 14681455, 22190735, 22872859, 35355014, 36351913]; TEX10 (IntAct/CORUM) [PMID 14681455, 21326211, 22190735, 22872859, 35355014, 36351913].